Organism: Homo sapiens
Source: Rat Genome Database disease ontology annotations
Evidence codes: EXP inferred from experiment; IAGP association of genotype and phenotype

Genes annotated directly (4):
- BRCA2 (BRCA2 DNA repair associated): IAGP from ClinVar; IAGP from ClinVar PMID:19656415; IAGP from ClinVar PMID:25741868; 1 more
- PALB2 (partner and localizer of BRCA2): IAGP from ClinVar PMID:25741868
- TBXT (T-box transcription factor T): EXP from CTD PMID:19801981
- MN1 (MN1 proto-oncogene, transcriptional regulator): IAGP from ClinVar

Disease: chordoma
A notochordal cancer that derives from cellular remnants of the notochord.
Identifier: DOID:3302
Synonyms: CHDM; chordomas; notochordoma
Parent terms: is a notochordal cancer; is a Germ Cell and Embryonal Neoplasms
